# primary pulmonary hypertension

Organism: Saccharomyces cerevisiae S288C
Source: Alliance of Genome Resources disease annotations
Evidence codes: IEA electronic annotation

A chronic pulmonary heart disease characterized by an increase of blood pressure in the pulmonary artery, pulmonary vein, or pulmonary capillaries, among others, has symptoms shortness of breath, dizziness, fainting, leg swelling.

Associated genes (3):
- YPK9 (putative acid anhydride hydrolase): implicated via orthology, IEA based on ATP13A3 (Hsa)
- TOK1 (Tok1p): implicated via orthology, IEA based on KCNK3 (Hsa)
- FZO1 (mitofusin): marker via orthology, IEA based on MFN2 (Hsa)

Identifier: DOID:14557
Synonyms: familial primary pulmonary hypertension; heritable pulmonary arterial hypertension; idiopathic and/or familial pulmonary arterial hypertension; idiopathic pulmonary arterial hypertension; idiopathic pulmonary hypertension; idiopathic pulmonary hypertensions
Parent terms: is a digenic disease; is a chronic pulmonary heart disease; is a pulmonary hypertension
